cellular response to X-ray
Macaca mulatta, Gene Ontology annotations

Any process that results in a change in state or activity of a cell (in terms of movement, secretion, enzyme production, gene expression, etc.) as a result of X-ray radiation. An X-ray is a form of electromagnetic radiation with a wavelength in the range of 10 nanometers to 100 picometers (corresponding to frequencies in the range 30 PHz to 3 EHz).

Identifier: GO:0071481
Synonyms: cellular response to X-ray radiation stimulus
Parent terms: is a response to X-ray; is a cellular response to ionizing radiation
Aspect: biological process
Evidence codes: IEA electronic annotation

Genes annotated directly: involved in, IEA (5):
ATM, NIPBL, NUCKS1, SFRP1, SFRP2
